# cyclic-nucleotide phosphodiesterase complex

Organism: Homo sapiens
Source: Enrichr library Jensen COMPARTMENTS
Set type: proteins located in a subcellular compartment
Resource: http://compartments.jensenlab.org/

Genes (60):
- NUBP2 (NUBP iron-sulfur cluster assembly factor 2, cytosolic)
- PDE8B (phosphodiesterase 8B)
- CPD (carboxypeptidase D)
- PDE11A (phosphodiesterase 11A)
- PDE4D (phosphodiesterase 4D)
- PDE4A (phosphodiesterase 4A)
- PDE3B (phosphodiesterase 3B)
- ALDH7A1 (aldehyde dehydrogenase 7 family member A1)
- MOG (myelin oligodendrocyte glycoprotein)
- ADO (2-aminoethanethiol dioxygenase)
- GALC (galactosylceramidase)
- KCNK6 (potassium two pore domain channel subfamily K member 6)
- PDE4DIP (phosphodiesterase 4D interacting protein)
- MIXL1 (Mix paired-like homeobox)
- CREM (cAMP responsive element modulator)
- PDE3A (phosphodiesterase 3A)
- CNP (2',3'-cyclic nucleotide 3' phosphodiesterase)
- PTH (parathyroid hormone)
- CYP4V2 (cytochrome P450 family 4 subfamily V member 2)
- TSPAN4 (tetraspanin 4)
- PDE8A (phosphodiesterase 8A)
- MYO1D (myosin ID)
- ANXA6 (annexin A6)
- PDE5A (phosphodiesterase 5A)
- SUCLG1 (succinate-CoA ligase GDP/ADP-forming subunit alpha)
- PDE1C (phosphodiesterase 1C)
- RHO (rhodopsin)
- TJP2 (tight junction protein 2)
- ASCL1 (achaete-scute family bHLH transcription factor 1)
- SAG (S-antigen visual arrestin)
- AKAP9 (A-kinase anchoring protein 9)
- AKAP7 (A-kinase anchoring protein 7)
- MAG (myelin associated glycoprotein)
- PDE7A (phosphodiesterase 7A)
- ACAP1 (ArfGAP with coiled-coil, ankyrin repeat and PH domains 1)
- CALM1 (calmodulin 1)
- CALM2 (calmodulin 2)
- LARGE2 (LARGE xylosyl- and glucuronyltransferase 2)
- NKX6-2 (NK6 homeobox 2)
- SOX10 (SRY-box transcription factor 10)
- LRP1 (LDL receptor related protein 1)
- ACOT7 (acyl-CoA thioesterase 7)
- SYPL1 (synaptophysin like 1)
- RPIA (ribose 5-phosphate isomerase A)
- PDE2A (phosphodiesterase 2A)
- VIP (vasoactive intestinal peptide)
- OLIG1 (oligodendrocyte transcription factor 1)
- CALM3 (calmodulin 3)
- SERPINB5 (serpin family B member 5)
- PDE10A (phosphodiesterase 10A)
- PDE1A (phosphodiesterase 1A)
- HNRNPL (heterogeneous nuclear ribonucleoprotein L)
- PYY (peptide YY)
- PLP1 (proteolipid protein 1)
- NT5M (5',3'-nucleotidase, mitochondrial)
- OLIG2 (oligodendrocyte transcription factor 2)
- MBP (myelin basic protein)
- DAO (D-amino acid oxidase)
- NKX2-2 (NK2 homeobox 2)
- ADCY10 (adenylate cyclase 10)
